Organism: Homo sapiens
Source: ChEA3 tissue library, other lower GI
Content: genes co-expressed with the factor in samples of this tissue

Co-expressed genes (300):
TCEA2, LDOC1, GPX7, CHCHD10, PPIH, IFI27L2, RAB24, A1BG, CAVIN3, RPS15A, DCTN3, COX7A1, RP11-196G11.1, ANKRD13B, C12orf57, SNHG32, FKBP11, HCFC1R1, PEMT, LINC02572, PRAF2, CZIB, RPL18, CCS, ADISSP,
PIN1, RPS23, TMEM161A, BAD, VAMP5, RPS27A, RNASEH2C, MRPS24, F10, HAAO, UBXN1, RTL8A, PSMD9, CUEDC2, FXYD1, EXOSC1, LSM2, ARL2, SELENOM, SEC61B, NPM3, MPV17, RPLP1, RPS17, USE1,
NUDT1, JOSD2, ZNF581, OAZ2, RBMX2, IFITM2, RBM42, GSTM5, RBP1, NTMT1, UQCRH, NOB1, RPS5, CMSS1, RAMP1, SF3A2, AC012314.1, AC012314.2, AC012314.3, AC012314.4, AC012314.5, AC012314.6, PDLIM2, R3HCC1, MRPL11,
SYNGR1, BANF1, IFITM1, COMMD6, AC027612.6, TIMM13, SIVA1, MRPS6, EMP3, GPR137, ECSIT, ATOX1, NUDT16L1, NHP2, RP11-231P20.6, PPP1R14A, C1QTNF4, RPL35A, NRM, MRPL44, RARRES2, MRPS14, PHF5A, PFDN5, TGFB1I1,
FLYWCH2, BEX3, DRAP1, DNAJC4, CUTA, TMSB4XP4, CDK4, WBP1, DDAH2, PROCR, TMEM14A, UQCC2, OSBPL5, MRPL48, PDRG1, STX10, COMMD3-BMI1, G6PC3, TXN2, NBDY, LAGE3, NUBP2, CLTA, SNRPD2, DNAJC30,
PTN, AP2S1, MED10, EXOSC5, ALKBH2, RABAC1, NDUFAF3, WDR83OS, RPL39L, STX8, RPS14, BTF3, POP5, YIF1A, RPL29, POLR2F, RRAS, ATP5PO, MRPL34, BCKDHA, RPS29, RPL10, COX6C, COPS9, COA4,
DPM2, STOML2, LCMT1, ALKBH4, ERCC1, TOMM7, UROD, PMS2P4, TMED1, RPS13, EIF3G, RPL19, SNRPB2, SNRPD1, RPLP2, RPL26L1, RANGRF, LY6E, JMJD4, STK16, FIBP, RNF25, ZNF576, AIP, EXOSC7,
RTL8C, CNPY4, SNAP47, SSR2, ELOF1, POLR2G, RPS12, ARFRP1, COMMD1, EEFSEC, NABP2, PARK7, AKR1B1, EEF1AKMT1, ISOC2, NDUFAF2, CCDC28B, NUDT2, RWDD1, SERPINF1, LAMTOR1, FKBP7, HDDC2, NSMCE1, POU2AF3,
PHPT1, RPP21, AC007325.4, TRIP6, MRPL51, RPL36A, NKIRAS2, EIF3K, CLPP, ANAPC11, WBP4, TMEM256, RPL7AP8, THAP3, PNKD, NDUFA11, MYG1, PINLYP, RHOG, TSSC4, RNF7, LSM7, BACC1, THG1L, NDUFB7,
JAGN1, THAP8, MRTO4, MRPS18B, RPL30, SNX17, AC108925.1, APOBEC3C, S100A13, CKLF, APOC1, PAGE4, REX1BD, SEZ6L2, CCDC124, HAX1, SUPT4H1, NPRL2, SNRPD3, NDUFB11, CCDC59, UBL7, PAM16, BBLN, UXT,
RNASEK, ZNF428, TRAPPC1, NME1, NDUFA12, LSM10, RPS20, NTHL1, CLEC11A, FOXS1, PPIE, ISY1, CSKMT, ATP6V1F, SAP30BP, GET3, TMEM18, PALM, SNAPC2, NDUFS3, NME3, IDH3G, SLC25A6, APBB1, OTUB1,
FIS1, SNRPB, RTN2, PDLIM4, SCAND1, ACOT13, TAF11, FBLN7, MZT2B, TMEM9, FAM32A, TMEM256-PLSCR3, MRPL17, NDUFS7, MRPL4, PSMG4, SELENOH, APRT, UBA52, RPP25L, CCDC51, SNRPE, RFC2, XRCC1, ZNF385A

Transcription factor: TFAP4 (transcription factor AP-4)
